Organism: Rattus norvegicus
Source: miEAA, GO Annotations indirect mature

microRNAs (5):
rno-miR-26b-5p rno-miR-133a-3p rno-miR-30c-5p rno-miR-133b-3p rno-let-7a-5p

microRNA set: response to mineralocorticoid (GO:0051385)
